Organism: Homo sapiens
Source: KEA3, Cheng.KSIN library
Content: kinase-substrate interactions compiled by Cheng and colleagues

Substrates (137):
- RPS3 (ribosomal protein S3)
- CIITA (class II major histocompatibility complex transactivator)
- BLVRA (biliverdin reductase A)
- WASF2 (WASP family member 2)
- GATA6 (GATA binding protein 6)
- TOB1 (transducer of ERBB2, 1)
- GSK3B (glycogen synthase kinase 3 beta)
- NCOA2 (nuclear receptor coactivator 2)
- NOS2 (nitric oxide synthase 2)
- SPHK2 (sphingosine kinase 2)
- LIFR (LIF receptor subunit alpha)
- HSF1 (heat shock transcription factor 1)
- RXRA (retinoid X receptor alpha)
- SMAD2 (SMAD family member 2)
- PLCB1 (phospholipase C beta 1)
- TTK (TTK protein kinase)
- SPHK1 (sphingosine kinase 1)
- SYN3 (synapsin III)
- RRN3 (RNA polymerase I transcription factor RRN3)
- ELK1 (ETS transcription factor ELK1)
- RPS6KA5 (ribosomal protein S6 kinase A5)
- CALD1 (caldesmon 1)
- FOXO3 (forkhead box O3)
- NR3C1 (nuclear receptor subfamily 3 group C member 1)
- RPTOR (regulatory associated protein of MTOR complex 1)
- LYL1 (LYL1 basic helix-loop-helix family member)
- CAD (carbamoyl-phosphate synthetase 2, aspartate transcarbamylase, and dihydroorotase)
- CDC25A (cell division cycle 25A)
- NUP153 (nucleoporin 153)
- PRKACB (protein kinase cAMP-activated catalytic subunit beta)
- THRB (thyroid hormone receptor beta)
- CDCA5 (cell division cycle associated 5)
- CIC (capicua transcriptional repressor)
- SP3 (Sp3 transcription factor)
- PTBP1 (polypyrimidine tract binding protein 1)
- NFATC1 (nuclear factor of activated T cells 1)
- MAPT (microtubule associated protein tau)
- TH (tyrosine hydroxylase)
- DUSP6 (dual specificity phosphatase 6)
- PINX1 (PIN2 (TERF1) interacting telomerase inhibitor 1)
- ADAM17 (ADAM metallopeptidase domain 17)
- ATF2 (activating transcription factor 2)
- CASP9 (caspase 9)
- RUNX1 (RUNX family transcription factor 1)
- NCF1 (neutrophil cytosolic factor 1)
- DUSP5 (dual specificity phosphatase 5)
- SPIB (Spi-B transcription factor)
- LCK (LCK proto-oncogene, Src family tyrosine kinase)
- STAT5A (signal transducer and activator of transcription 5A)
- EWSR1 (EWS RNA binding protein 1)
- ESR1 (estrogen receptor 1)
- GRB10 (growth factor receptor bound protein 10)
- CDKN1B (cyclin dependent kinase inhibitor 1B)
- SMAD4 (SMAD family member 4)
- GAB2 (GRB2 associated binding protein 2)
- CTTN (cortactin)
- BCL2L11 (BCL2 like 11)
- NOXA1 (NADPH oxidase activator 1)
- PDE4D (phosphodiesterase 4D)
- BCL6 (BCL6 transcription repressor)
- SREBF1 (sterol regulatory element binding transcription factor 1)
- MAZ (MYC associated zinc finger protein)
- RAB5A (RAB5A, member RAS oncogene family)
- AR (androgen receptor)
- BAZ1B (bromodomain adjacent to zinc finger domain 1B)
- RARG (retinoic acid receptor gamma)
- EXOC7 (exocyst complex component 7)
- MAGEA11 (MAGE family member A11)
- PXN (paxillin)
- NUP214 (nucleoporin 214)
- PGR (progesterone receptor)
- BCL2 (BCL2 apoptosis regulator)
- MED1 (mediator complex subunit 1)
- GORASP2 (golgi reassembly stacking protein 2)
- RAF1 (Raf-1 proto-oncogene, serine/threonine kinase)
- ITGB4 (integrin subunit beta 4)
- PML (PML nuclear body scaffold)
- EGFR (epidermal growth factor receptor)
- HNRNPK (heterogeneous nuclear ribonucleoprotein K)
- ABI1 (abl interactor 1)
- IL16 (interleukin 16)
- CEBPA (CCAAT enhancer binding protein alpha)
- MCTS1 (MCTS1 re-initiation and release factor)
- HSPB8 (heat shock protein family B (small) member 8)
- CDK2 (cyclin dependent kinase 2)
- MCL1 (MCL1 apoptosis regulator, BCL2 family member)
- SP1 (Sp1 transcription factor)
- TWIST1 (twist family bHLH transcription factor 1)
- EIF4EBP1 (eukaryotic translation initiation factor 4E binding protein 1)
- SREBF2 (sterol regulatory element binding transcription factor 2)
- MAPK8 (mitogen-activated protein kinase 8)
- TSC2 (TSC complex subunit 2)
- MRTFA (myocardin related transcription factor A)
- TAL1 (TAL bHLH transcription factor 1, erythroid differentiation factor)
- ETV6 (ETS variant transcription factor 6)
- TP53 (tumor protein p53)
- STMN1 (stathmin 1)
- GTF2I (general transcription factor IIi)
- CAPN2 (calpain 2)
- CANX (calnexin)
- SH2B1 (SH2B adaptor protein 1)
- SSBP3 (single stranded DNA binding protein 3)
- SULT4A1 (sulfotransferase family 4A member 1)
- POLR2A (RNA polymerase II subunit A)
- MXD1 (MAX dimerization protein 1)
- MKNK1 (MAPK interacting serine/threonine kinase 1)
- KARS1 (lysyl-tRNA synthetase 1)
- ZHX1 (zinc fingers and homeoboxes 1)
- BMX (BMX non-receptor tyrosine kinase)
- RUNX2 (RUNX family transcription factor 2)
- MDFI (MyoD family inhibitor)
- FOS (Fos proto-oncogene, AP-1 transcription factor subunit)
- CDK9 (cyclin dependent kinase 9)
- POU5F1 (POU class 5 homeobox 1)
- STAT1 (signal transducer and activator of transcription 1)
- MYB (MYB proto-oncogene, transcription factor)
- MBP (myelin basic protein)
- TOP2A (DNA topoisomerase II alpha)
- LAT (linker for activation of T cells)
- TAL2 (TAL bHLH transcription factor 2)
- ARRB1 (arrestin beta 1)
- BRAF (B-Raf proto-oncogene, serine/threonine kinase)
- DUSP1 (dual specificity phosphatase 1)
- KRT8 (keratin 8)
- BCL3 (BCL3 transcription coactivator)
- NCOA1 (nuclear receptor coactivator 1)
- NFATC4 (nuclear factor of activated T cells 4)
- MYLK (myosin light chain kinase)
- ARHGEF2 (Rho/Rac guanine nucleotide exchange factor 2)
- MITF (melanocyte inducing transcription factor)
- NUP50 (nucleoporin 50)
- RPS6KA3 (ribosomal protein S6 kinase A3)
- PIP5K1C (phosphatidylinositol-4-phosphate 5-kinase type 1 gamma)
- IRS1 (insulin receptor substrate 1)
- UBTF (upstream binding transcription factor)
- CEBPB (CCAAT enhancer binding protein beta)
- TRIM28 (tripartite motif containing 28)

Kinase: MAPK3 (mitogen-activated protein kinase 3)
